Set: FOXO3 23340844 ChIP-Seq DLD1 Human
Species: Homo sapiens
Database: Enrichr library ChEA 2022
Study: PMID:23340844
Set type: target genes near binding peaks of a transcription factor in ChIP experiments
Resource: https://maayanlab.cloud/chea3/

Genes (576):
MRPS6, TERF2IP, RSF1, TMEM214, DCTN6, FGD6, PIM1, ARRDC2, WDR25, ARHGAP32, KIAA1671, TSC22D1, PROS1, VTI1A, SLC25A13, RMND5A, SP3, GRB7, DNASE1, PNMA2, FOXJ2, LDHAL6B, EXT1, FOXO1, ERRFI1,
ZBTB10, IL10RB, TNFSF8, LGR5, IL10, ZNF648, TPP2, NCOA5, PCCB, KLF9, XIAP, ITGB8, TBC1D16, PTPN13, CNR2, NOBOX, CLMN, CEP120, NAB1, THRA, NEURL3, TJP2, SCRN1, CTDSP2, CPNE6,
ANKRD27, TMEM220, PFDN1, TMEM45B, INPPL1, KRT1, RAPGEF6, ITGB1BP1, XPO6, SLC25A45, MPST, TBL1XR1, SLC1A5, HNF4A, PPP4R2, SMAD4, CBX7, KLHDC7A, REEP3, CEPT1, HOXA3, GLYATL3, PDE8A, HDAC2, CHD1,
LIPG, PRR5, EIF4A2, YTHDC2, OSBPL8, SLC6A2, AMIGO2, DLG5, SERPINA11, HSF2BP, FRYL, ZNF311, MARK1, CENPT, ZNF507, GP9, RBMS2, IL33, ASNSD1, TMEM37, XYLT1, MAP7, CCDC117, MESP1, POLE3,
BARX2, PPCDC, ZFAND5, ZBED5, CBLB, ELF3, MEF2C, TXNIP, IFNGR1, LSM4, HDAC7, FNBP1L, MYB, SLC29A3, ABLIM1, ZNF638, TMEM127, NMBR, SLC2A2, GMNN, ACTR3, ZNF169, IRS1, CRIM1, ARHGEF18,
MRPL52, CREB3L4, KREMEN1, CD2AP, RFTN2, AP1S1, EML4, CAPZA2, SUPT3H, ARL5B, GOLIM4, PARP15, PHYHIP, HMHB1, NCR2, EVL, PTPRM, SLC2A12, ADIPOR2, PACSIN2, YTHDC1, ZDHHC7, GPRC5D, ARID3B, KCNJ6,
FHDC1, SLC25A30, FEM1B, DUSP11, CSRP1, AMPD3, RASD1, POMT2, MX1, DDX1, NCOR2, KIF14, CBLL1, RASSF6, SORL1, PRKCE, MEPE, COX7A2L, STK39, OIT3, SUSD1, LARP6, BAIAP3, TM4SF1, CD69,
RIN2, JAG1, EPHA4, KLK3, PHACTR2, KCTD17, ARIH1, CRYBG3, RBL2, POLB, MMP17, ARF6, GML, CTR9, PLCB1, DNASE1L3, NDUFS5, ZNF703, LRRC2, CTNNBIP1, NFATC3, RETNLB, TRIP12, EREG, SH3BP4,
CBR3, BTC, CUX1, MBTPS1, B4GALT1, PTPRR, GPR19, TARP, EFHD2, KIAA0319L, ZNF780A, MAP1LC3B2, NRARP, CCDC92, PTPN14, RPL22L1, HDAC4, SLC35F2, SLC6A1, UBL7, THUMPD2, BACH2, LLPH, TTC39C, SCARA3,
FMN1, ATG2B, ITGB5, TASP1, STXBP6, LARS2, TMEM116, HIVEP3, FAM133B, KLF4, EPHB1, CLTB, SOX1, SNX25, BHLHE40, NKAIN1, MLKL, TNFSF18, BCL2L1, HOXC6, ANKRD6, CDON, KDM4C, SLC2A8, CXCR4,
DUSP16, PLEK2, SLC38A11, TFAM, TTLL2, SPRED2, DYNC1H1, TTC13, THBS1, RASGEF1A, LFNG, SYF2, IP6K1, PLD1, LMO3, ASAH2, DEDD2, EVI2B, SIAH2, KIF5B, PLA2G2F, NAA20, SPINT1, ITGB1, MYLIP,
LMCD1, KIAA0232, F2RL1, TRAM2, CYP24A1, MCHR1, CMIP, DENND1A, BDKRB2, CCNI, TTC8, XRCC5, SH3GLB1, INPP5F, POM121L12, MAP2, LARP1B, CKAP5, PHYHD1, PRLR, KDM1A, ZFP36L2, ATP6V0D2, YPEL2, DDI2,
FNIP2, DHCR7, LEP, NTN1, TBC1D7, GRHL3, ETS2, CMTM8, SUN5, SPTLC3, MMD, ITIH3, CDC42EP4, FUZ, MAN2C1, RPS6KA5, PDSS2, BDH1, ANKRD28, SCYL3, ERLIN1, ABHD4, KBTBD3, DUSP5, SULF2,
HIGD1A, FMN2, SPATA13, SOS1, RERE, FAM9C, SPIRE1, ERN1, KIF13B, DUSP14, UACA, PDGFRL, CLCNKB, TSC1, PM20D2, EXOC6, AGAP3, ITPRIP, ZCCHC2, DDX52, MPZL3, SACK1F, RBM47, AXIN2, CBS,
MYO18B, ZNF33B, RICTOR, SULT1C3, MYOZ2, ITGA2, KLF3, TRMT61A, REXO2, PRDM2, MMP15, PPP1R15B, DPYSL2, TMEM200A, VSIG10, ISX, SCNN1B, MYO3B, HBP1, NR0B2, LRP11, FANCC, CARM1, NSMCE4A, TBC1D17,
TRIM2, AP4E1, S100P, MAFF, PTPN3, KLF6, WSB1, SMPDL3A, DPYSL3, ABCC4, CDH3, CYP27C1, ADAM19, LBH, PGM2L1, UBASH3B, GPR6, SWAP70, ACSS1, ZNF266, CMTM6, KDM3A, CAPN13, PLA2G1B, KLHL23,
YIPF4, ZNF331, PAPPA, FAM124B, OPRD1, PROM1, SCNN1A, MRPL16, TPD52L1, PLEKHM1, PSMB7, ARRDC4, F3, FAM13C, NR6A1, KLF17, HEXIM2, PRKACG, TES, VDAC1, APLF, PRICKLE2, ANKRD1, DUSP1, ELOVL3,
STON1-GTF2A1L, FGF3, CLCA4, SLC25A1, CD28, TRIM69, S1PR1, RPS27L, TRAK1, UBE2R2, EPS8L2, INCENP, CUL3, DHCR24, SASH1, TIAM1, DENND3, HIP1, DDR1, RASSF10, TAOK1, TNFRSF11A, GPR153, CSGALNACT1, GDF15,
SECISBP2, COL2A1, FURIN, BICC1, ZNF79, BCL2L11, HGD, RBM17, PURG, RBM23, ABR, RHPN2, ESYT1, ITGA6, PPA2, ADD1, SLFN5, RAPGEFL1, HSPB1, DEFA6, BAZ2A, SPINK4, TANK, PITX2, PDLIM5,
PWP2, PIK3IP1, CACNA1D, EFNA1, IER3, PLEKHG3, SLC8A3, PPM1K, AHNAK, TRIM23, SLAMF6, ENPP2, BCAR3, ATR, KLHL21, RANBP3, PEF1, ZNF608, SH3BP5L, CPEB4, S1PR4, EIF1AY, PNPLA7, BCL10, FAM3D,
TWF1, ECHDC1, KIF24, MGLL, VOPP1, RAB31, SFTPD, B3GNT2, CCNL1, LHFPL2, NXN, DEPDC1B, SMNDC1, NADK, MAGI1, PERP, FAF1, PTPRK, STARD10, BTBD8, PFKL, LRRC1, PLXDC2, TSN, CLDN4,
NUDT5, RALGDS, TGFBR3, RAB4A, TMC1, JMY, EDAR, ETV6, GNA13, RASAL1, KIFC1, CDK3, APOL2, NAA16, TMEM140, VPS18, SLC1A1, CAPN2, HNRNPF, VEGFA, FKBP4, RALBP1, RHEB, RNF39, LPGAT1,
SGPL1, SLC6A6, S100A10, SAMD13, PADI3, MAP1LC3A, EHF, AGFG2, RAB43, GATA6, PDP1, POC1A, TSPAN15, RGPD3, ADI1, ZFHX3, SLC25A37, GPR108, PTEN, FLNB, ERI1, ARSB, STARD13, SENP1, TMEM156,
DZIP1L
